# N-sulfoglucosamine sulfohydrolase activity (GO:0016250)

Organism: Homo sapiens
Source: miEAA, GO Annotations indirect mature

microRNAs (3):
- hsa-miR-30a-3p
- hsa-miR-30e-3p
- hsa-miR-941
